GLIS2 (GLIS family zinc finger 2)
Homo sapiens, ChEA3, GTEx co-expression library

Content: the 300 genes whose expression follows the factor's most closely across GTEx samples

Co-expressed genes (300):
LTBP3, SCARF2, SYDE1, EFEMP2, RAB34, ARHGEF17, C1QTNF2, ANTXR1, SLC12A4, CCDC102A, SLC39A13, GLT8D2, MARVELD1, FMOD, RRAS, MFAP4, PCDHB7, IGFBP7, CD151, COL8A2, MIR100HG, SOD3, PTGIS, PTGIR, MINDY4,
LZTS2, TBXA2R, FBLIM1, PKD2, CPXM2, ADAMTSL3, KCTD10, TNFSF12, POGLUT3, LAMB2, PCDHB9, RASL12, LTBP1, GRK5, FOXS1, WTIP, LOXL1, CAVIN3, SLC16A4, B3GNT9, MSC-AS1, MXRA7, FGFR1, EMILIN1, SMAD7,
FOXC2, COL18A1, ATP8B2, SELENOM, TWSG1, EFEMP1, SULF1, MFGE8, COL4A2, ASPN, C1QTNF5, CLIC4, LTBP2, MICA, FLNA, CALHM5, KIF7, HMCN1, IER5L, OGN, ITGA3, PCDHB12, CAVIN1, EOGT, PRKG1,
CYB5R3, TCF7L1, RTL8B, RHOC, FBLN5, TBX2-AS1, MSRB3, LDLRAD2, FKBP7, PDE5A, PRDM6, TIMP2, TINAGL1, ECM2, COL14A1, ESYT2, RBMS3, USP35, MAN2B2, SGCE, PTTG1IP, TTC28, MYH9, C1orf54, TRABD2B,
RBPMS, TAGLN, CHST14, PKIG, EXT1, FOXC1, EVC, TGFB1I1, CC2D2A, TLN1, LOXL1-AS1, AEBP1, ISLR, ILK, A4GALT, PLEKHG2, PDGFRB, PPP1R14A, ADAMTS10, PLS3, GPC6, GXYLT2, FBXL7, TMEM47, MIR497HG,
SPRY4, CRTC3, CREB3L2, JAM3, NGF, HEYL, OSR1, CSPG4, COL21A1, HDX, KANK2, RHBDF1, HAUS7, HECTD2, MAFK, HSPG2, CPED1, NXPH3, PRSS23, PXDC1, BGN, PACERR, FAT4, NPR2, ITGB5,
PCDHB15, ACTN1, METTL24, WWTR1, SMIM10, P3H3, TXNDC15, NOX4, CRTAP, PABPC4L, ITGAV, RIPOR1, ACTA2, BMPR1A, MCAM, PCDHB10, FERMT2, PCDHGA2, NTF3, OMD, C1QTNF7, VCAN, ID3, ITGA11, PCDHB8,
FOXL1, KCNK15, KCNA5, A2M-AS1, C11orf96, RNF180, SMOC2, SLC25A34-AS1, DACT3, TBX18, DACT1, PDGFC, STING1, LHFPL6, ITGA8, INHBA, CASP12, PDGFA, PRDM16, LINC01278, PDLIM7, OLFML2B, HAPLN3, PMEPA1, PABPC5,
RSU1, YAP1, SH3RF3, OLFML1, FSTL3, IRAG1, MAGI2-AS3, NR2F2-AS1, ZNF618, SIX5, BMPR2, ZFHX3, ADAMTS9-AS2, AFAP1, CYTH3, CCDC8, LINC02398, MRGPRF-AS1, PCSK7, VGLL4, LTBP4, VSTM4, PCDHB6, UGGT2, COL6A2,
ITGB3, LINC02544, TEAD2, FRZB, ATL3, GEM, PRDM11, GULP1, MMP23B, SNX33, CNTN4, MYL9, WWC3, MRC2, ENAH, NAV2, GPR20, CRIP2, CASC18, PCDHB13, LINC01265, THBS3, PLSCR4, NHS, CACTIN-AS1,
LINC00670, PCDHB11, AOC3, TMEM109, ZFTA, CALD1, CMKLR1, EVA1B, STK38L, ITGA9, MFAP2, CNPY4, DAPK3, TRPC1, KIRREL1, ZBTB10, TBX2, CCDC3, LRRC32, PCDHB14, EHD2, ESD, IGFBPL1, AQP1, MYOCD,
SCMH1, CRIP1, INAFM1, ACTN4, LIMS2, COL4A2-AS1, PRDM5, TNRC18, HTR1B, PCDHGA5, PPIC, ABI3BP, STXBP4, LURAP1, CDH13, HDAC7, RGS3, SUSD5, FZD1, JMJD8, FILIP1L, ERG, MANBAL, ITGA1, S1PR3
